Organism: Homo sapiens
Source: Harmonizome dataset DisGeNET Gene-Disease Associations
Set type: disease
Association: gene-disease associations curated from genetic association studies
Measurement: genetic association by data aggregation from genome-wide association and other genetic association studies

Genes (29):
HSPA4, BTG2, PIK3CG, PPP3R1, ANGPT1, PIK3CD, PIK3CB, PIK3R1, HGF, CD38, SOD1, S100A1, HMGB1, SIRT1, IL6, TIMP1, S100B, EPO, GFAP, TNFAIP2, TRIM13, PAEP, PREP, PIK3CA, TRPC5,
KCNK2, EDN1, IL10, PTPN22

Gene set: Spinal Cord Ischemia
Link: https://www.disgenet.org/browser/0/1/0/C0752130
